Organism: Homo sapiens
Source: ChEA3 tissue library, heart
Content: genes co-expressed with the factor in samples of this tissue

Co-expressed genes (300):
VAC14 GTF3C2 PYM1 FBXL12 SLC25A39 RPS15 RNPS1 WDR5 NACC1 RPS10 UTP4 CCDC137 GEMIN4 IPO4 ZNF689 CNPY3 EXOSC10 DRG2 RUVBL1 EIF4H RNF4 TAF6 G6PC3 XKR8 SMPD4
PRMT5 PDCD2L MRPL9 AAAS MAP1S TTLL12 EFNA4 PRKAB1 DGUOK KDM2B NECTIN2 MGRN1 EHMT2 ADRM1 TMEM9 CKS1B RNF26 PPP4C PATZ1 PA2G4 RCC2 YTHDF1 SMARCB1 PEMT FBXL14
NOB1 E4F1 NUP188 DLG5 SMARCA4 PRDX1 MOV10 HNRNPUL1 SURF2 NR2F6 NUP62 MED26 PYGO2 ZNF746 RTCB CPSF4 ATXN7L3 CCNF PCNX3 SHKBP1 CENPV SMARCD1 ATIC ZSCAN21 UBA1
NOP2 SLC5A6 PSPC1 TCF3 NELFA INTS5 HGS SF3B2 ZNF16 VPS25 MRM2 EIF4EBP1 LAS1L DHX30 TWNK LZTS2 CDC123 RAVER1 NHP2 PISD MKS1 RHBDD3 SRSF2 PSMD3 UNG
STRN4 MYG1 ELOF1 PARS2 EDC3 SLBP SARS2 TOMM34 EIF6 SLC25A22 CTDP1 LCMT1 RRP7A PRXL2B RPS5 CCDC97 APEX1 OTUB1 GRAMD1A GEMIN7 DDX19A DTYMK BEND3 EFTUD2 ISG20L2
SSRP1 NOLC1 PIGO SLC66A1 ZNF598 POLDIP3 HDAC3 MPDU1 SNRPB XAB2 PFN1 TMEM216 DTNB SALL2 BOD1 VARS1 DHX34 TBL3 CCAR2 SNRPA PAGR1 CEP72 ZNF48 ATP13A1 BACC1
MARS1 CAD PTPN9 FBL CELSR3 DHX37 RECQL4 SRM PHGDH ORAI1 RRP1B CERS1 LYPLA2 CCDC86 ALYREF COPS7B EXOSC4 BCR ZNF526 ZMYND19 CNOT3 DPP3 AAR2 CH507-9B2.5 MAPK7
ACY1 ARHGAP39 CRKL DLG4 TRMT1 KCND1 FN3KRP TMEM254 PTBP1 C1orf159 AKR1A1 NUP210 SLC25A1 FNDC10 FDFT1 INTS1 ACD PPP1R10 ABCF1 DNAAF2 CCDC74B STK35 ZNF444 ARF1 MED29
NOC2L ZNF786 FOXK2 TIMCC GTPBP3 FAM241B TOP3B RPP38 MRPL37 DCAF15 CFAP298 RHBDD2 KATNB1 GSTZ1 GS1-124K5.12 DDX11 TP53I11 MSTO1 SACK1H SHISA5 FBXW9 FGFRL1 ATXN7L3B PDF LRRC41
ALG3 PYCR3 RUVBL2 BYSL AATF MARS2 SIGMAR1 NUDT1 USP10 ZC3H3 SIX5 KIAA1191 NT5C3B CLN6 FBXO46 DGCR8 KDM1A APEH RAB8A DCAKD TRAPPC6A XRCC6 TRIM28 CDK4 SPSB2
WDR18 DOLK PAICS MED22 DPM2 MAP2K1 PES1 SLC39A1 SPATA2L EXOSC7 RPUSD1 CDCA5 MYBL2 CCT2 RPA2 NOA1 USP22 FBXL19 FAM32A PIERCE1 LRRC14 EIF5A CPSF1 TRAF2 ENOPH1
RCE1 DNMBP TEDC2 LSM12 NLE1 UNC45A SPATC1L ZNF496 PTDSS2 NKAIN1 FARSA PCBP1 NAT10 B3GALT5 MLST8 FBXW8 PGAM1 ACBD6 CHERP PUF60 AMBRA1 POM121 POM121C PAFAH1B3 ERGIC3

Transcription factor: ZNF574 (zinc finger protein 574)
